Transcription factor: GTF3A (general transcription factor IIIA)
Species: Homo sapiens
Database: ChEA3 tissue library, ovary
Content: genes co-expressed with the factor in samples of this tissue

Co-expressed genes (300):
JTB, MRPL9, RPL39, POLR1D, RPL36A, HMGB1, LTAP1, RPL24, ARV1, EEF1B2, NDUFA1, ERH, SUCLG1, RGS10, RPL12, PYURF, NXT1, MRPL11, COX5A, RFC3, UBE2D2, RPS13, NDUFS3, RPS17, ENSA,
PARL, IL17D, RPL21, GABPB1, PPIH, RPL18, RP11-673C5.1, BZW2, CDK2AP1, SRSF9, MCTS1, ITGB1BP1, UQCRB, RPL37, NME1, MRPL35, MRPL1, DUT, MRPS21, RPL37A, H3-3A, UBE2E1, PPIA, HIGD2A, HAX1,
PFDN6, THOC7, SNRPB, SMKR1, UQCRH, CKS1B, RPS27, UBE2C, PEBP1, ATP5PB, MRPL16, LSM5, BOD1, GCSH, VPS72, NHP2, NME2, CCT4, SPG21, SNX5, NKRF, MRPL15, NDUFAB1, RPS10, RAB5IF,
TMEM183A, BTF3L4P2, RPL35A, RPL35, ATP5MC3, RPL30, OSGEPL1, MTCH2, XTBD1, MRPS15, MT-ND3, RPL5, PSMA7, COX8A, RBIS, NIT2, MFF, TMEM70, ATP1B3, CHCHD2, RPS15A, ATP5F1E, PDCL2P2, RPS7, RPL6,
BANF1, PSMB4, NSA2, RPL10A, FASTKD1, APH1A, MRPL3, HNRNPAB, UBE2T, CBX3, DMAC1, MTERF3, YEATS4, CDCA4, EIF3E, RPS8, ENOPH1, ATP5MJ, OLA1, TRIR, RMP64, ESD, UBE2A, PPA1, MZT1,
TRMT10C, PDCD2, TMEM147, NIFK, BTF3, CCDC59, PRADC1, LAMTOR1, SNRPE, GYG1, ALG2, COA6, BOLA3, MRPS16, PYM1, COX7C, MACROH2A1, MKKS, C18ORF21, TOMM6, RPL7A, NDUFB9, PPP2CA, OXSM, MEMO1,
RFK, THAP10, METTL23, SNRPA, LGALS3, ORMDL1, MYCBP, LIN9, LYSMD2, ATP5MC1, RDH14, DPM1, UQCRC2, SUPT4H1, KGD4, PAIP1, G2E3, BTBD6, RPS24, POLR2H, TMEM223, RPS11, PPA2, RPL22, PRIM2,
BOLA1, CYC1, RP11-536C10.17, SERP1, UROS, SIAH2, RPA3, OR7E87P, RPL24P2, PDSS1, HPRT1, NMD3, ABHD17C, RPL27, MRPS24, MRPS26, RPL17, NIPSNAP2, MALSU1, RHEB, NACA, RPS23, TP53RK, RUMY4, CDC25C,
USP39, MRPS22, RPL26, WDR77, PARPBP, ASNSD1, RPL13AP25, POLD2P1, ATP5MF, GCSHP5, CPSF3, CDK1, SKA2, PNO1, RP11-572P18.1, ARMC1, VRK1, RPS3A, HDGF, MRPL47, METAP2, RPL15, UBA52, GSTO1, EEF1AKMT2,
RP11-111K18.1, YIF1A, TRUB1, RPS25, LSM4, UTP18, TFDP1, RPL10, ATP6V1E1, TRIP13, JAGN1, ACTL6A, RPS27A, TOMM70, UQCRFS1, H2AZ2, ATG3, PSMC1, ATP5ME, GPHRB, NUF2, ISCU, FAU, PSMG2, ZBTB33,
RPS4X, PPP1R35, PDE6D, RPL14, C14orf119, TUBB8P10, RPL19, RMDN1, LTB, CCT5, DDX1, MSRB2, DYNLL1, COMMD7, TAF5, KRCC1, RPL8, CEBPZ, HNRNPC, DCTPP1, PGRMC1, C5orf34, C19orf73, CTD-2124B8.2, NOL11,
RPL21P28, MRPS18B, RPL34, POLR2K, DARS2, SLIRP, YWHAQ, EIF3H, COX4I1, DIMT1, CTD-2206G10.2, RPS6, UBE2E3, MRPL33, FAM166AP4, OVCA2, RPS18, ZC3H15, NDUFA2, TMEM126B, ATP5PD, NPM1, DNAJC21, MRPL48, TIMM10
